microRNA set: histone H4-R3 methylation (GO:0043985)
Species: Mus musculus
Database: miEAA, GO Annotations indirect mature

microRNAs (12):
- mmu-miR-298-5p
- mmu-miR-541-5p
- mmu-miR-3969
- mmu-miR-139-5p
- mmu-miR-151-3p
- mmu-miR-3079-3p
- mmu-miR-425-5p
- mmu-miR-15a-5p
- mmu-miR-5133
- mmu-miR-3971
- mmu-miR-411-5p
- mmu-miR-3105-5p
